Compound: TYRPHOSTIN A9
Species: Homo sapiens
Database: DGIdb

Targets (22):
- MPHOSPH8 (M-phase phosphoprotein 8): DTC
- CYP2C9 (cytochrome P450 family 2 subfamily C member 9): DTC
- TSHR (thyroid stimulating hormone receptor): DTC
- MTOR (mechanistic target of rapamycin kinase): DTC
- GMNN (geminin DNA replication inhibitor): DTC
- THPO (thrombopoietin): DTC
- ALDH1A1 (aldehyde dehydrogenase 1 family member A1): DTC
- CYP1A2 (cytochrome P450 family 1 subfamily A member 2): DTC
- CBX1 (chromobox 1): DTC
- VDR (vitamin D receptor): DTC
- CYP3A4 (cytochrome P450 family 3 subfamily A member 4): DTC
- SRC (SRC proto-oncogene, non-receptor tyrosine kinase): NCI
- RGS4 (regulator of G protein signaling 4): DTC
- IDH1 (isocitrate dehydrogenase (NADP(+)) 1): DTC
- HSD17B10 (hydroxysteroid 17-beta dehydrogenase 10): DTC
- HIF1A (hypoxia inducible factor 1 subunit alpha): DTC
- NFE2L2 (NFE2 like bZIP transcription factor 2): DTC
- MAPT (microtubule associated protein tau): DTC
- EHMT2 (euchromatic histone lysine methyltransferase 2): DTC
- ATXN2 (ataxin 2): DTC
- TP53 (tumor protein p53): DTC
- ATAD5 (ATPase family AAA domain containing 5): DTC
